regulation of Wnt signaling pathway, planar cell polarity pathway
Canis lupus familiaris, Gene Ontology annotations

Any process that modulates the frequency, rate or extent of Wnt signaling pathway, planar cell polarity pathway.

Identifier: GO:2000095
Synonyms: regulation of PCP pathway; regulation of Wnt receptor signaling pathway, planar cell polarity pathway; regulation of Wnt receptor signalling pathway, planar cell polarity pathway; regulation of Wnt-activated signaling pathway, planar cell polarity pathway
Parent terms: is a regulation of non-canonical Wnt signaling pathway
Regulates: regulates Wnt signaling pathway, planar cell polarity pathway
Child terms with annotated genes: positive regulation of Wnt signaling pathway, planar cell polarity pathway (1)
Aspect: biological process
Evidence codes: IBA biological aspect of ancestor; IEA electronic annotation

Genes annotated directly (3):
- ZNRF3 (zinc and ring finger 3): involved in, IEA
- DACT1 (dishevelled binding antagonist of beta catenin 1): involved in, IBA; IEA
- NPHP3 (nephrocystin 3): involved in, IEA

Further genes annotated to more specific terms (1):
PLEKHA4
